# CRISPLD2

Organism: Homo sapiens
Source: miEAA, NPInter mature

microRNAs (5):
hsa-miR-1255a hsa-miR-345-5p hsa-miR-668-3p hsa-miR-378a-3p hsa-miR-1255b-5p
